# gamma-glutamylaminecyclotransferase activity

Organism: Macaca mulatta
Source: Gene Ontology annotations
Aspect: molecular function
Evidence codes: IEA electronic annotation

Catalysis of the reaction: epsilon-(L-gamma-glutamyl)-L-lysine = L-lysine + 5-oxo-L-proline.

Genes annotated directly (1):
- GGACT (gamma-glutamylamine cyclotransferase): enables, IEA

Identifier: GO:0061929
Parent terms: is a amidine-lyase activity
